# molecular function activator activity

Organism: Xenopus tropicalis
Source: Gene Ontology annotations
Aspect: molecular function
Further genes annotated only to more specific terms: 670
Evidence codes: IBA biological aspect of ancestor; IEA electronic annotation

A molecular function regulator that activates or increases the activity of its target via non-covalent binding that does not result in covalent modification to the target.

Genes annotated directly (4):
- app (amyloid beta precursor protein): enables, IEA
- incenp (inner centromere protein): enables, IBA
- LOC116411584 (TBC1 domain family member 20-like): enables, IEA
- tbc1d20 (TBC1 domain family member 20): enables, IEA

Identifier: GO:0140677
Parent terms: is a molecular function regulator activity
Child terms with annotated genes: actin severing activator activity (1); ATPase activator activity (15); enzyme activator activity (331); signaling receptor activator activity (330); transporter activator activity (2)
